Organism: Sus scrofa
Source: Gene Ontology annotations
Aspect: biological process
Evidence codes: IBA biological aspect of ancestor; IEA electronic annotation; ISS sequence or structural similarity

Genes annotated directly (4):
- BCAR3 (BCAR3 adaptor protein, NSP family member): involved in, IBA
- EDNRA: involved in, IBA; IEA
- EDN1 (endothelin 1): involved in, IEA; ISS
- EDNRB: involved in, ISS; IBA; IEA

Genes annotated directly: involved in, IEA (4):
EDN2 PTK2B CDC42 GNA11

GO term: endothelin receptor signaling pathway
A G protein-coupled receptor signaling pathway initiated by endothelin binding to its receptor on the surface of a target cell, and ending with the regulation of a downstream cellular process, e.g. transcription.
Identifier: GO:0086100
Parent terms: is a G protein-coupled receptor signaling pathway
